# Acquired cubitus valgus

Organism: Homo sapiens
Source: DisGeNET, all sources
Class: Acquired Abnormality

Score 0.1 to 0.3 (35):
- SHOX (SHOX homeobox)
- BRAF (B-Raf proto-oncogene, serine/threonine kinase)
- CBL (Cbl proto-oncogene)
- EVC (EvC ciliary complex subunit 1)
- BPTF (bromodomain PHD finger transcription factor)
- FGF9 (fibroblast growth factor 9)
- GJA1 (gap junction protein alpha 1)
- GLI1 (GLI family zinc finger 1)
- KRAS (KRas proto-oncogene, GTPase)
- LMX1B (LIM homeobox transcription factor 1 beta)
- PEX1 (peroxisomal biogenesis factor 1)
- MAP2K1 (mitogen-activated protein kinase kinase 1)
- MAP2K2 (mitogen-activated protein kinase kinase 2)
- PSMD12 (proteasome 26S subunit, non-ATPase 12)
- PTH1R (parathyroid hormone 1 receptor)
- PTPN11 (protein tyrosine phosphatase non-receptor type 11)
- PEX2 (peroxisomal biogenesis factor 2)
- PEX5 (peroxisomal biogenesis factor 5)
- RAF1 (Raf-1 proto-oncogene, serine/threonine kinase)
- SOS1 (SOS Ras/Rac guanine nucleotide exchange factor 1)
- SRY (sex determining region Y)
- CUL4B (cullin 4B)
- NOG (noggin)
- CHST3 (carbohydrate sulfotransferase 3)
- HUWE1 (HECT, UBA and WWE domain containing E3 ubiquitin protein ligase 1)
- TUBB3 (tubulin beta 3 class III)
- POP1 (POP1 ribonuclease P/MRP subunit)
- CLCF1 (cardiotrophin like cytokine factor 1)
- DYNC2LI1 (dynein cytoplasmic 2 light intermediate chain 1)
- WNT4 (Wnt family member 4)
- BCOR (BCL6 corepressor)
- NUP107 (nucleoporin 107)
- SIL1 (SIL1 nucleotide exchange factor)
- EVC2 (EvC ciliary complex subunit 2)
- VPS13B (vacuolar protein sorting 13 homolog B)

UMLS: C0158465
